GO term: S-adenosylmethionine biosynthetic process
Species: Canis lupus familiaris
Database: Gene Ontology annotations
Description: The chemical reactions and pathways resulting in the formation of S-adenosylmethionine, S-(5'-adenosyl)-L-methionine, an important intermediate in one-carbon metabolism.
Identifier: GO:0006556
Synonyms: S-adenosyl methionine biosynthesis; S-adenosyl methionine biosynthetic process; S-adenosylmethionine anabolism; S-adenosylmethionine biosynthesis; S-adenosylmethionine formation; S-adenosylmethionine synthesis
Parent terms: is a sulfur compound biosynthetic process; is a S-adenosylmethionine metabolic process
Aspect: biological process
Evidence codes: IBA biological aspect of ancestor; IEA electronic annotation

Genes annotated directly (3):
- MAT1A (methionine adenosyltransferase 1A): involved in, IEA; IBA
- MAT2A (methionine adenosyltransferase 2A): involved in, IEA; IBA
- MAT2B (methionine adenosyltransferase 2B): involved in, IBA; IEA
